# familial partial lipodystrophy type 5

Organism: Mus musculus
Source: Alliance of Genome Resources disease annotations
Evidence codes: IEA electronic annotation

A familial partial lipodystrophy characterized by autosomal recessive inheritance that has material basis in mutation in the CIDEC gene on chromosome 3p25.

Associated genes (1):
- Cidec (cell death-inducing DFFA-like effector c): implicated via orthology, IEA based on CIDEC (Hsa)

Identifier: DOID:0070203
Synonyms: CIDEC-RELATED CONDITION; CIDEC-RELATED FAMILIAL PARTIAL LIPODYSTROPHY; CIDEC-related FPLD; familial partial lipodystrophy associated with CIDEC mutations; FPLD5; LIPODYSTROPHY, FAMILIAL PARTIAL, TYPE 5
Parent terms: is a familial partial lipodystrophy; is a autosomal recessive disease
